Organism: Gallus gallus
Source: Gene Ontology annotations
Aspect: cellular component
Evidence codes: IEA electronic annotation

Genes annotated directly (2):
- ASPH (aspartate beta-hydroxylase): located in, IEA
- C2CD2L (C2CD2 like): located in, IEA

GO term: cortical endoplasmic reticulum
A cortical network of highly dynamic tubules that are juxtaposed to the plasma membrane and undergo ring closure and tubule-branching movements.
Identifier: GO:0032541
Synonyms: cortical ER
Parent terms: is a endoplasmic reticulum tubular network; part of cell cortex
